positive regulation of bleb assembly
Canis lupus familiaris, Gene Ontology annotations

Any process that activates or increases the frequency, rate or extent of bleb assembly.

Identifier: GO:1904172
Synonyms: positive regulation of cell blebbing; up regulation of bleb assembly; up regulation of cell blebbing; up-regulation of bleb assembly; up-regulation of cell blebbing; upregulation of bleb assembly
Parent terms: is a positive regulation of plasma membrane bounded cell projection assembly; is a regulation of bleb assembly
Regulates: positively regulates bleb assembly
Aspect: biological process
Evidence codes: IEA electronic annotation

Genes annotated directly (1):
- ANLN (anillin, actin binding protein): involved in, IEA
